Organism: Homo sapiens
Source: DrugCentral

Targets (4):
- PDE4B (phosphodiesterase 4B): inhibitor; mechanism of action; enzyme
- ACHE (acetylcholinesterase (Yt blood group)): pIC50 5.18; enzyme
- ADORA2B (adenosine A2b receptor): antagonist; mechanism of action; pKi 5.29; gpcr
- PDE5A (phosphodiesterase 5A): inhibitor; mechanism of action; enzyme

Compound: pentoxifylline
